Organism: Homo sapiens
Source: Harmonizome dataset GO Biological Process Annotations
Set type: biological process
Association: gene-biological process associations from curated gene annotations
Measurement: association by literature curation

Genes (25):
- AKT1 (AKT serine/threonine kinase 1)
- BAD (BCL2 associated agonist of cell death)
- BCL2 (BCL2 apoptosis regulator)
- BCL2L11 (BCL2 like 11)
- BID (BH3 interacting domain death agonist)
- BMF (Bcl2 modifying factor)
- CASP8 (caspase 8)
- DYNLL1 (dynein light chain LC8-type 1)
- DYNLL2 (dynein light chain LC8-type 2)
- E2F1 (E2F transcription factor 1)
- GZMB (granzyme B)
- MAPK8 (mitogen-activated protein kinase 8)
- NMT1 (N-myristoyltransferase 1)
- PMAIP1 (phorbol-12-myristate-13-acetate-induced protein 1)
- PPP3CC (protein phosphatase 3 catalytic subunit gamma)
- PPP3R1 (protein phosphatase 3 regulatory subunit B, alpha)
- SFN (stratifin)
- TFDP1 (transcription factor Dp-1)
- TP53 (tumor protein p53)
- YWHAB (tyrosine 3-monooxygenase/tryptophan 5-monooxygenase activation protein beta)
- YWHAE (tyrosine 3-monooxygenase/tryptophan 5-monooxygenase activation protein epsilon)
- YWHAG (tyrosine 3-monooxygenase/tryptophan 5-monooxygenase activation protein gamma)
- YWHAH (tyrosine 3-monooxygenase/tryptophan 5-monooxygenase activation protein eta)
- YWHAQ (tyrosine 3-monooxygenase/tryptophan 5-monooxygenase activation protein theta)
- YWHAZ (tyrosine 3-monooxygenase/tryptophan 5-monooxygenase activation protein zeta)

Gene list: positive regulation of protein insertion into mitochondrial membrane involved in apoptotic signaling pathway
Any process that activates or increases the frequency, rate or extent of protein insertion into mitochondrial membrane involved in apoptotic signaling pathway. (Gene Ontology, GO_1900740)
Link: http://amigo.geneontology.org/amigo/term/GO:1900740
